Factor: ewg (erect wing)
Species: Drosophila melanogaster
Database: GTRD 18.06
Method: at least one ChIP-seq meta-cluster of the factor in the promoter, -1000 to +100 bp from the transcription start site

Bound genes (1104):
14-3-3epsilon, 14-3-3zeta, 2mit, 7B2, Abd-B, Ac13E, Ac78C, Acbp1, acj6, Act5C, Adck1, Adgf-A2, Adk2, Ae2, AGO1, Alg11, alien, Alk, Alp12, alpha-Catr, alphaTub84D, Ama, amon, AMPdeam, Ank,
Ank2, AnxB11, ap, aph-1, Aplip1, app, Argk1, ArgRS-m, Art3, asl, AsnS, ASPP, asRNA:CR43481, asRNA:CR43809, asRNA:CR43885, asRNA:CR44031, asRNA:CR44340, asRNA:CR44429, asRNA:CR44512, asRNA:CR44841, asRNA:CR44962, asRNA:CR44982, asRNA:CR45104, asRNA:CR45131, asRNA:CR45396,
asRNA:CR45951, asRNA:CR46005, asRNA:CR46093, Asx, Atet, Atf3, Atg4b, ATP8A, AttA, Atxn7, B-H1, B4, bark, bbg, bbx, beat-Ia, betaTub56D, bgcn, bi, Bili, bma, Boh2, bol, Brf, bru3,
Btk, bves, C15, C1GalTA, C901, Ca-alpha1T, Ca-Ma2d, cac, Cad96Cb, CAH3, CalpA, CaMKI, CanB, CAP, car, CARPA, CARPB, CASK, CBP, CCHa1-R, CCHa2-R, CCKLR-17D3, Cdk5alpha, Cep164, CG10151,
CG10340, CG10384, CG10413, CG10479, CG10486, CG10555, CG10628, CG10694, CG10713, CG10802, CG10804, CG10934, CG11151, CG11247, CG11353, CG11357, CG1142, CG11882, CG11961, CG12016, CG12075, CG12391, CG12531, CG12594, CG12605,
CG12643, CG12698, CG12783, CG12814, CG12851, CG12895, CG12912, CG12974, CG13016, CG13018, CG13101, CG13204, CG13228, CG13287, CG13288, CG13390, CG13404, CG13408, CG13501, CG13532, CG13579, CG13594, CG13654, CG13921, CG13928,
CG13933, CG13999, CG14015, CG14024, CG14042, CG14100, CG14186, CG14312, CG14314, CG14535, CG14591, CG14668, CG14671, CG14762, CG14767, CG14853, CG14868, CG14968, CG14989, CG15385, CG15387, CG15431, CG15445, CG15742, CG15747,
CG15760, CG15771, CG15784, CG15803, CG15891, CG15892, CG15927, CG1602, CG1607, CG1635, CG1640, CG16762, CG16779, CG16787, CG16854, CG1688, CG16956, CG16972, CG17075, CG17294, CG17562, CG17724, CG17726, CG17778, CG17816,
CG17834, CG17839, CG1785, CG17896, CG18128, CG18259, CG18428, CG18549, CG18622, CG18661, CG18766, CG1907, CG2004, CG2258, CG2269, CG2790, CG2924, CG2930, CG2993, CG30015, CG30089, CG3009, CG30158, CG30172, CG3038,
CG30411, CG30419, CG30423, CG30472, CG30484, CG3078, CG31051, CG31140, CG31174, CG31191, CG31323, CG31431, CG31688, CG31789, CG31886, CG32017, CG32022, CG32085, CG32100, CG32115, CG32182, CG32196, CG32206, CG32225, CG32243,
CG32264, CG32333, CG32407, CG32432, CG32544, CG3257, CG32767, CG32809, CG32815, CG32944, CG33111, CG33116, CG33144, CG33155, CG33647, CG33672, CG34015, CG34038, CG34056, CG34126, CG34212, CG34354, CG3437, CG34417, CG3552,
CG3638, CG3640, CG3662, CG3706, CG3792, CG3815, CG3955, CG40498, CG4168, CG42268, CG42304, CG42327, CG42353, CG42394, CG42402, CG42450, CG42613, CG42747, CG42748, CG42784, CG42795, CG4286, CG4297, CG43078, CG43102,
CG4328, CG43293, CG43689, CG43707, CG43732, CG43736, CG43845, CG43850, CG43867, CG43902, CG43954, CG44355, CG4467, CG44774, CG4496, CG4497, CG45002, CG45064, CG45065, CG4577, CG4586, CG4596, CG46301, CG4660, CG4743,
CG4829, CG5004, CG5043, CG5065, CG5098, CG5112, CG5180, CG5254, CG5282, CG5515, CG5541, CG5611, CG5757, CG5805, CG5921, CG5937, CG5973, CG6184, CG6231, CG6329, CG6415, CG6511, CG6592, CG6638, CG6765,
CG6800, CG6961, CG6966, CG7058, CG7156, CG7166, CG7183, CG7213, CG7231, CG7326, CG7330, CG7394, CG7634, CG7646, CG7694, CG7737, CG7963, CG7985, CG7988, CG7990, CG8034, CG8064, CG8245, CG8249, CG8301,
CG8500, CG8641, CG8675, CG8892, CG9016, CG9084, CG9109, CG9121, CG9164, CG9184, CG9265, CG9331, CG9368, CG9395, CG9522, CG9806, CG9815, CG9919, CG9981, ChAT, chb, Chchd2, chif, CHMP2B, chn,
Cht7, cindr, CkIIbeta, Cnb, cnc, Cnep1r2, CngA, CNMaR, cnn, comt, Con, Coq7, Corin, Cow, cpo, Cpr31A, Cpsf160, cpx, CR14798, CR15345, croc, Csgalnact, cu, Cyt-b5, Cyt-c1L,
D19B, DAAM, Dab, Dad, Dbx, Deaf1, del, deltaCOP, Dfd, Dh31-R, Dhc36C, Dhpr, Dic1, didum, Dif, DIP-alpha, DIP-delta, disco-r, dl, dlg1, Dlip3, Dll, dnc, Dop1R1, Dop1R2,
Dp1, dpa, DPCoAC, Dpit47, Dpm2, Dpp10, dpr11, dpr12, dpr13, dpr16, dpr17, dpr4, dpr5, dpr6, dpr7, dpr8, Dr, Drat, Dred, Drgx, Drl-2, Dro, ds, Dscam2, Dscam4,
dsd, Dus2, Dus3, Dys, Dysb, DZIP1, E(spl)m6-BFM, E(z), E2f2, E5, ebd1, EcR, eEF1beta, eIF2Bbeta, eIF3c, eIF4EHP, eIF4G2, eIF4H1, elav, Elp6, en, Ent2, Epac, erm, esn,
Ets65A, Ets96B, eyg, FBgn0015393, FBgn0028336, FBgn0036999, FBgn0037636, FBgn0259700, FBgn0259822, FBgn0260441, FBgn0261014, FBgn0265180, FBgn0265182, FBgn0265191, FBgn0284250, Fbxl4, Fdh, Fem-1, Fhos, Fibp, fid, Fife, Fkbp14, fkh, Flo1,
fok, for, FoxK, FoxP, fray, fred, fs(1)h, fs(1)N, fs(2)ltoPP43, ftz-f1, FucTB, Fur1, futsch, fwd, fz2, fz4, G6P, G9a, GABA-B-R2, GABA-B-R3, Gad1, Galphai, Galphao, gammaSnap1, gammaTub23C,
Gapdh2, GC, gce, gcl, gcm, Gdap2, GEFmeso, Ggamma30A, GIIIspla2, Gli, Glut4EF, Glyp, Glys, Gmd, Gnpat, goe, gogo, Golgin97, Gpdh1, Gprk2, gprs, Grd, Grip84, gro, grp,
Gs2, GstE13, GstZ2, gt, gw, hang, hbn, hdm, heph, Hex-A, Hexo2, HGTX, Hibch, hig, HisT, hkb, HmgD, Hmt4-20, hoe2, holn1, Hpf1, Hr3, Hr38, Hr51, Hs3st-A,
Hs6st, Hsp26, Hsp27, Hsp67Ba, htk, hts, hwt, IA-2, Icmt, Idh3g, Ih, ihog, imd, Ing3, InR, insc, Ir75c, Iris, Iswi, ITP, jar, jeb, jef, jigr1, jp,
jus, Kah, KaiR1D, Kal1, Kank, Karl, Kdm4B, Kdm5, Keap1, kek3, kek4, kek6, Kif3C, kmr, kn, knon, kra, l(1)G0320, Lar, larp, Lasp, lawc, lbe, lbl, lectin-24A,
Lim1, Lim3, lin-52, Liprin-gamma, Lis-1, lncRNA:CR31044, lncRNA:CR31386, lncRNA:CR31840, lncRNA:CR32111, lncRNA:CR32660, lncRNA:CR33218, lncRNA:CR33987, lncRNA:CR34335, lncRNA:CR42657, lncRNA:CR42721, lncRNA:CR42794, lncRNA:CR43126, lncRNA:CR43130, lncRNA:CR43287, lncRNA:CR43399, lncRNA:CR43716, lncRNA:CR43928, lncRNA:CR44032, lncRNA:CR44206, lncRNA:CR44222,
lncRNA:CR44274, lncRNA:CR44299, lncRNA:CR44339, lncRNA:CR44366, lncRNA:CR44506, lncRNA:CR44568, lncRNA:CR44619, lncRNA:CR44651, lncRNA:CR44667, lncRNA:CR44700, lncRNA:CR44828, lncRNA:CR44895, lncRNA:CR44904, lncRNA:CR44905, lncRNA:CR44951, lncRNA:CR44966, lncRNA:CR45005, lncRNA:CR45006, lncRNA:CR45109, lncRNA:CR45312, lncRNA:CR45332, lncRNA:CR45333, lncRNA:CR45347, lncRNA:CR45355, lncRNA:CR45527,
lncRNA:CR45540, lncRNA:CR45557, lncRNA:CR45559, lncRNA:CR45631, lncRNA:CR45634, lncRNA:CR45645, lncRNA:CR45659, lncRNA:CR45668, lncRNA:CR45717, lncRNA:CR45910, lncRNA:CR45911, lncRNA:CR45919, lncRNA:CR45939, lncRNA:CR45962, lncRNA:CR46004, lncRNA:CR46085, lncRNA:CR46229, lncRNA:flam, lncRNA:TS2, loco, lola, Lon, Lrrk, LTV1, LysX,
Mad, mago, magu, Mal-A5, Mcad, Mec2, MED15, MED25, mEFTs, mei-38, mei-41, MESR4, metro, mew, MFS10, MFS3, mgl, MICU3, Mid1, Mip, miple1, mir-1000, mir-4946, mir-4973, mir-4981,
mir-9378, mir-iab-8, Mkk4, mlt, mmd, Mmp2, Mob2, Moe, moody, mor, Mpp6, Mrp5, mRpL18, mRpL20, mRpL53, mRpS10, mrt, msb1l, msi, Msp300, mspo, Msr-110, mtd, mTerf5, Mtl,
Mtmr6, MtnA, MtnF, mu2, Mur2B, Mvk, Mvl, MYPT-75D, mys, na, nAChRalpha1, nAChRbeta1, ND-ASHI, ND-B15, ND-B18, Ndf, nebu, nej, Nep3, Nepl19, Nepl20, nerfin-2, NimC4, NK7.1, Nlg3,
Nmdar1, Nmdar2, Non3, nord, nrv1, nsl1, numb, Nup58, nvy, nwk, nxf4, Obp99b, oc, Octbeta3R, onecut, Orct2, org-1, Oseg2, osp, otk2, OtopLa, otp, out, PAN3, papi,
PAPLA1, Pask, Pax, pb, pbl, Pde6, Pde8, pdgy, pdm3, Pdzd8, Pect, Pfrx, Pgant2, Pgant35A, Pglym78, ph-p, Phm, phu, Phyhd1, pico, Piezo, PIG-C, PIG-F, PIG-G, PIG-Q,
PIP5K59B, Pits, Pka-C1, PKD, PlexA, plx, Pnn, PNPase, pnut, pod1, PolD2, Polr2F, Polr2H, porin, Poxm, Poxn, prage, Prip, promL, Psi, Ptp10D, Ptpmeg2, Ptx1, Pu, pum,
PVRAP, PyK, pzg, qtc, qvr, Rab23, Rab27, Rab3, Rab3-GEF, RabX4, Rap1, RapGAP1, raskol, Rbfox1, Rbp6, Rcd2, rdgB, rdgC, Rdh1, rdx, Reck, Regnase-1, Reph, REPTOR, Rfx,
Rgk1, rhea, rho-5, RhoGAPp190, RluA-1, Rme-8, rn, Rnp4F, RpL17, RpL18A, RpL22, RpS10b, RpS15Aa, RpS28b, RpS5a, Rrp1, RSG7, Rtnl1, Rtnl2, Rx, Samuel, Sans, Sap47, Sarm, sau,
sbb, scaRNA:MeU1b-A234, scaRNA:MeU5-C46, scat, Scr, scramb1, scrib, Sdc, sdk, sds22, sdt, SecS, sei, Sema1a, Sema2a, Sema2b, Septin4, seq, Sesn, Setd3, sff, Sfp26Ad, sgg, sgll, Sgs1,
Shal, Shaw, shep, shi, sick, side-VII, sif, Sik2, Sik3, sim, Sk2, SkpA, sktl, sky, Slc25A46a, SLIRP2, slpr, sls, sm, Smg5, smog, sn, Snap25, SNF4Agamma, Snoo,
snoRNA:gcl-a, snoRNA:Me28S-A774a, snoRNA:Me28S-A774b, snoRNA:Psi28S-1232, snRNA:U1:95Ca, snRNA:U2:34ABb, snRNA:U5:63BC, Snx21, snz, so, soti, Sox102F, Sox14, Sox21a, SP1029, SP2353, sp3, SP555, spir, SppL, SPR, spri, sr, Src64B, Srpk79D,
Ssdp, Sse, Stacl, stai, stan, stet, stj, stnA, stnB, Stt3A, Su(var)3-3, Sur-8, Sym, Syn, Syngr, Synj, Syt7, Syx17, Syx1A, Syx4, Syx6, tacc, tadr, tapas, Taz,
TBC1D16, Tcs5, Teh3, Teh4, Ten-a, Ten-m, TH1, Tie, Timp, Tina-1, tio, TkR99D, Tmem214, Tmtc1, Tmtc3, tnc, Toll-7, Top1, Traf6, TRAM, trio, Trmt6, tRNA:Arg-TCG-4-1, tRNA:Asp-GTC-1-4, tRNA:Gln-TTG-2-1,
tRNA:Ile-AAT-1-9, tRNA:Leu-CAA-2-2, tRNA:Thr-CGT-1-1, tRNA:Thr-CGT-1-2, tRNA:Thr-CGT-1-3, trv, Try29F, Tsp26A, Tsp42El, Tsp5D, Tsp96F, ttv, tum, tun, tup, Tusp, twz, tyn, U2af50, Uba3, Ugalt, Ugt303B2, unc, unc-4, unc79,
Use1, VAChT, vap, Veneno, VGAT, VGlut, Vha13, VhaAC39-2, VhaAC45RP, vib, Vm26Ab, vnd, Vps33B, Vsx1, Vsx2, vvl, wake, wkd, wnd, wrd, wry, X11L, X11Lbeta, Xbp1, yin,
Ykt6, zfh2, zld, ZnT63C
